# NFATC1 (nuclear factor of activated T cells 1)

Organism: Homo sapiens
Source: ChEA3 tissue library, all tissues
Content: genes co-expressed with the factor in samples of this tissue

Co-expressed genes (300):
IL4R, TRAV6, RASAL3, CSK, CARD11, IKZF1, CYTH1, LAPTM5, SIPA1, FCMR, ARHGAP45, DEF6, PIM3, RELB, ARID5A, CD53, PTPN6, RAPGEF1, HCLS1, LCP2, FERMT3, RASSF5, RIN3, STAT5B, TMC6,
TFEB, RCSD1, CD37, DENND1C, MYO1G, NFKB2, CD4, ARHGAP4, TNFRSF4, ARHGEF1, LIMD2, CCDC69, TMC8, TGFB1, FBRS, CARMIL2, FAM53B, HLA-A, MAP4K1, MYO9B, CD79A, TICAM1, ARHGAP30, NOP53, TNFRSF14,
GPSM3, AKNA, CD6, NLRC5, SHKBP1, FCRLA, DOCK2, GMIP, TNFRSF1B, IL2RA, TNIP1, TBC1D10C, NCKAP1L, IL10RA, CTSH, STAT5A, SH3BP1, WIPF1, EHD1, KDM6B, RHOG, RASGRP2, IL16, FMNL1, CYTIP,
SBNO2, REXO1, GRAP, ATP2A3, CYCSP38, KLF13, RAC2, RUNX3, STK40, SLC9A8, STAT6, CYTH4, CORO1A, TRAF1, RP11-247I13.6, PPP6R1, CD5, ADCY7, CYBA, TCIRG1, LRCH4, GRK2, CRTC2, BCL3, NFKB1,
ETS1, LCP1, MLLT6, BCL2, HLA-E, TP53BP2, PIK3CD, PIK3R5, TAGAP, BLK, NFATC2, EML3, MAP3K14, WARS1, SASH3, PACS1, HLA-B, IL15RA, SMAP2, WAS, GRK6, P2RY8, UBA7, PTK2B, APBB1IP,
JUNB, MAP2K3, PLEKHO1, AKAP17A, SUN2, PBXIP1, MAN2B1, JAK3, TNFAIP8, P2RY10, CORO7, LSP1, PPP1R18, EHBP1L1, ALOX5, PAX5, KCNAB2, GIMAP5, CD19, FNBP1, STXBP2, FLI1, LGALS9, RPS6KA1, TAP1,
KLF2, SYK, PSD4, MAPKAPK2, DOK3, CCDC88B, TRABD, RBM38, HLA-DRB1, LYN, ACAP1, GBP2, UNC93B1, CH507-9B2.1, BTK, ELF4, CSRNP1, INPP5D, P2RX5, PARVG, IRF5, GAK, MGAT1, STX11, PSTPIP1,
IL17F, PLCB2, CTB-133G6.1, ARAP1, HLX, GRAMD1A, CTDP1, PPP1R16B, DOCK8, PRKCH, RELT, CCM2, SF1, TYK2, DPP7, TRIM14, CD74, POLG, RASGRP1, PRKCD, ARHGAP27, RASA3, NRROS, ZNF865, PPM1M,
WDR81, SEPTIN9, ZC3H12A, VAV1, UBALD2, CCDC88C, CD84, AMPD3, STK17B, OGFR, ITK, DENND4B, WDFY4, IFI16, ARHGAP9, USF2, ABCA7, BTG1, SLC15A3, CTDSP1, SLC8B1, IRF7, RAB43, TBXAS1, GNAI2,
TLR9, TEPSIN, PLEKHO2, TCF7, CD48, TYMP, ARRDC2, NCF1C, PARP10, TTC7A, DBNL, ANXA11, SLC38A10, LPXN, ARRB2, MOB3A, ELL, FMNL3, SPI1, TRPV2, IKZF3, NFKBID, AP5Z1, PIK3AP1, ARPC1B,
SEPTIN1, PTPRCAP, TOM1, ADORA2A, HDAC7, RHOF, DNM2, CCND3, HIVEP3, CLASRP, RPIA, CCR7, ZAP70, UNC13D, RNF166, RUBCNL, ARHGAP25, NFKBIE, FOXO1, GPR132, IL21R, PARP12, RFTN1, FGD3, DUSP2,
SYTL3, PDCD1, KCNN4, MBD2, ZNFX1, CASP4, SPN, TRAPPC10, IL2RG, CDC42SE1, IRF8, ARHGEF2, CHST11, MOB3C, TNFSF13, ADGRE5, ARHGDIB, MKNK1, TWF2, STIM1, ABHD17A, ORAI1, PLEKHM2, PLEKHA2, PILRA
